single fertilization (GO:0007338)
Rattus norvegicus, miEAA, GO Annotations indirect mature

microRNAs (3):
rno-miR-146a-5p rno-miR-26b-5p rno-miR-29a-3p
